# Desmin-related myopathy with Mallory body-like inclusions

Organism: Homo sapiens
Source: Orphanet rare diseases and associated genes

A rare inclusion myopathy characterized by hypotonia and axial muscle weakness leading to spinal rigidity and development of scoliosis and other deformities which can result in respiratory failure. The symptoms are apparent from birth or early childhood. The muscle weakness is not progressive, and most patients remain ambulatory. Muscle biopsies show variable myopathic changes.

Associated genes (1):
- SELENON (selenoprotein N): disease-causing germline mutation(s), PMID:15122708

Identifier: ORPHA:84132
Parent terms: is a Inclusion myopathy; is a Qualitative or quantitative defects of desmin; is a Qualitative or quantitative defects of selenoprotein N1
